postsynaptic specialization
Macaca mulatta, Gene Ontology annotations

A network of proteins within and adjacent to the postsynaptic membrane. Its major components include neurotransmitter receptors and the proteins that spatially and functionally organize them such as anchoring and scaffolding molecules, signaling enzymes and cytoskeletal components.

Identifier: GO:0099572
Parent terms: is a organelle; part of postsynapse
Child terms with annotated genes: postsynaptic density (254); postsynaptic specialization, intracellular component (8); postsynaptic specialization of symmetric synapse (1); postsynaptic specialization membrane (117)
Aspect: cellular component
Evidence codes: IBA biological aspect of ancestor; IEA electronic annotation

Genes annotated directly (4):
- DLGAP3 (DLG associated protein 3): is active in, IBA; IEA
- DLGAP4 (DLG associated protein 4): is active in, IBA; IEA
- INSYN1 (inhibitory synaptic factor 1): is active in, IEA
- LHFPL4 (LHFPL tetraspan subfamily member 4): is active in, IEA

Genes annotated directly: is active in, IBA (4):
GPHN, ARHGEF9, DLGAP1, DLGAP2

Further genes annotated to more specific terms (277):
A0A1D5QGH4, ABHD17A, ABHD17B, ABLIM1, ABR, ADAM10, ADAM22, ADCY1, ADCY8, ADD1, ADD2, ADD3, ADGRA1, ADGRB1, AKAP5, ALS2, ANKS1B, ANP32E, ARHGAP32, ARHGAP33, ARHGAP44, ARHGEF2, ASIC1, ATP1A1, ATP2B2,
ATP7A, BCR, BMPR2, BSN, CABP1, CACNA1C, CACNG2, CACNG3, CACNG4, CACNG5, CACNG7, CACNG8, CALN1, CAMK1, CAMK2A, CAMK2B, CAMK2D, CAMK2G, CAMK2N1, CAP2, CAPZB, CASP3, CHRNA1, CHRNA10, CHRNA7,
CHRNB1, CHRNB2, CHRNB4, CHRND, CHRNE, CHRNG, CLSTN1, CLSTN2, CLSTN3, CNKSR2, COMT, CPEB1, CRHR1, CRTAC1, CSMD2, CTNNB1, CTNND2, DAGLA, DBNL, DGCR8, DGKI, DISC1, DLG1, DLG2, DLG3,
DLG4, DLG5, DMTN, DNAJC6, DNM2, DNM3, DPYSL2, DROSHA, DTNBP1, DVL1, EEF2K, EGLN1, EIF3A, EIF3E, ELFN2, EPS8, ERBB4, FABP5, FAM81A, FBXO45, FGF22, FYN, GABBR1, GABRA2, GABRA3,
GABRB2, GAP43, GLRA1, GLRA2, GLRA3, GLRA4, GLRB, GOPC, GPER1, GPR158, GPR50, GRIA2, GRIA3, GRIA4, GRID1, GRID2, GRID2IP, GRIK1, GRIK2, GRIK3, GRIK4, GRIK5, GRIN1, GRIN2A, GRIN2B,
GRIN2C, GRIN2D, GRIN3A, GRIN3B, GRM1, GRM3, GRM5, GSG1L, GSK3B, HOMER1, HOMER2, HOMER3, IGSF21, IGSF9B, INPP4A, INSYN2A, IQSEC1, IQSEC2, IQSEC3, ITPR1, KALRN, KCNAB2, KCND2, KCND3, KCNT1,
KLHL17, KPNA1, LIN7A, LIN7B, LIN7C, LINGO3, LRFN1, LRFN2, LRFN4, LRFN5, LRP4, LRRC4, LRRC4B, LRRC4C, LRRC7, LRRTM1, LRRTM2, LRRTM3, MAGI2, MAP1A, MAP1B, MAP2, MAP3K7, MAPK8IP2, MAPKAPK3,
MIB1, MKLN1, MPDZ, MPP2, MYO6, NCS1, NDST1, NECTIN3, NEFH, NEGR1, NETO1, NETO2, NEURL1, NGFR, NLGN1, NLGN2, NLGN4X, NLGN4Y, NOS1, NOTCH1, NPTN, NTM, NTRK2, OPCML, PAK2,
PAK6, PALM, PCLO, PICK1, PIP5K1C, PKP4, PLCB4, PLEKHA5, PLPPR4, PPP1R9A, PPP1R9B, PRICKLE1, PRKCG, PRKN, PRR7, PRRT1, PSD, PTEN, PTK2B, PTPRO, PTPRS, RAPSN, RELN, RGS14, RGS7BP,
RGS9, RHEB, RNF112, ROS1, RPL14, RPL38, RPL7, RPS13, RPS14, RPS27, RPS3, RTN1, RTN2, RTN3, RTN4, SAMD14, SEMA4B, SEMA4C, SEMA4F, SH2D5, SHANK1, SHANK2, SHANK3, SHISA6, SHISA7,
SHISA8, SHISA9, SIGMAR1, SLC12A5, SLC8A2, SLC8A3, SLITRK3, SORCS2, SORCS3, SPTBN1, SRCIN1, SRGAP2, SYN1, SYN2, SYN3, SYNDIG1, SYNGAP1, SYT11, TANC1, TMEM108, TRAPPC4, TSC2, UBE2D4, UBE3B, USP50,
USP8, VANGL2
